homocystinuria-megaloblastic anemia cblE type
Homo sapiens, Rat Genome Database disease ontology annotations

An amino acid metabolic disorder characterized by failure of cells to incorporate methyltetrahydrofolate into methionine and somewhat variable features that include delayed psychomotor development, hypotonia, megaloblastic anemia, homocystinuria, and hypomethioninemia that has material basis in homozygous or compound heterozygous mutation in the MTRR gene on chromosome 5p15.31.

Identifier: DOID:0112255
Synonyms: functional methionine synthase deficiency type cblE; HMAE; HOMOCYSTINURIA-MEGALOBLASTIC ANEMIA, cblE COMPLEMENTATION TYPE; homocystinuria-megaloblastic anemia due to defect in cobalamin metabolism, cblE complementation type; Methylcobalamin Deficiency, CblE Type; Vitamin B12-Responsive Homocystinuria, CblE Type
Parent terms: is a autosomal recessive disease; is a Homocystinuria-Megaloblastic Anemia
Evidence codes: EXP inferred from experiment; IAGP association of genotype and phenotype

Genes annotated directly (2):
- MTRR (5-methyltetrahydrofolate-homocysteine methyltransferase reductase): EXP from CTD; IAGP from ClinVar; IAGP from ClinVar PMID:10484769; 9 more | susceptibility, IAGP from OMIM
- PER3 (period circadian regulator 3): IAGP from ClinVar PMID:25741868
